Organism: Gallus gallus
Source: miEAA, miRBase Seed family mature

microRNAs (1):
- gga-miR-1700

microRNA set: AUCAGAG
